Disease: hereditary sensory and autonomic neuropathy type 8
Species: Xenopus laevis
Database: Alliance of Genome Resources disease annotations
Description: A hereditary sensory and autonomic neuropathy characterized by congenital insensitivity to pain and decreased sweating and tear production that has material basis in homozygous mutation in the PRDM12 gene on chromosome 9q34.
Identifier: DOID:0070153
Synonyms: CONGENITAL INSENSITIVITY TO PAIN-HYPOHIDROSIS SYNDROME; hereditary sensory and autonomic neuropathy, type VIII; HSAN8; HSAN VIII; PRDM12-RELATED CONDITION
Parent terms: is a hereditary sensory and autonomic neuropathy; is a autosomal recessive disease; is a Congenital Pain Insensitivity
Evidence codes: IEA electronic annotation

Associated genes (2):
- prdm12.S (PR domain containing 12 S homeolog): implicated via orthology, IEA based on PRDM12 (Hsa)
- prdm12.L (PR domain containing 12 L homeolog): implicated via orthology, IEA based on PRDM12 (Hsa)
